Set: regulation of synaptic transmission, cholinergic (GO:0032222)
Species: Caenorhabditis elegans
Database: WormEnrichr library GO Biological Process GeneRIF Predicted zscore
Set type: genes predicted for the term from their co-expression with genes already linked to it

Genes (200):
abts-3, aex-3, apt-9, arcp-1, atgp-1, B0198.3, bam-2, bug-1, C03H5.6, C26D10.6, C29H12.6, C34F6.10, cab-1, camt-1, cdka-1, ceh-14, cest-19, cfi-1, cha-1, che-2, cka-2, ckr-2, clh-2, clip-1, cmk-1,
cpna-5, cutl-26, daf-5, dgk-1, dgk-5, DH11.5, dmsr-8, dop-1, dop-2, dop-5, dyn-1, eat-6, egl-10, egl-19, egl-2, egl-21, egl-44, egl-8, exc-5, exc-7, exp-2, F10E7.9, F21D12.3, F28E10.1, F32B5.7,
F53C3.5, F54G2.1, fmil-1, frm-3, frpr-9, gar-2, gbb-1, gbb-2, gfrl-1, glb-24, glb-25, glc-3, gogo-1, gpa-7, gpb-1, gpcp-1, H10E21.5, H11E01.3, hda-4, hif-1, hlh-30, ida-1, ilcr-1, inx-1, jip-1,
jnk-1, jph-1, jun-1, K02F2.5, K05F1.6, K09E9.4, kcc-2, kcnl-1, kin-1, kin-2, kin-29, klp-4, lad-2, lec-3, lev-10, lgc-39, lgc-4, lgc-56, lge-1, lim-4, lim-9, lin-14, lite-1, madd-4, mapk-15,
marc-5, mbl-1, mca-3, mfsd-6, mig-39, mpz-1, ncx-4, nep-11, nep-21, nkb-1, nlp-13, nlp-14, nlp-8, nlp-99, npr-28, nrsn-1, nrx-1, nssp-70, olrn-1, pag-3, par-1, pde-1, pde-3, pde-4, pdfr-1,
pghm-1, pitp-1, pkc-1, plc-1, plx-2, prhg-1, ptl-1, ptp-1, ptp-3, qui-1, rab-3, rbf-1, rgs-6, rhgf-1, rig-3, rimb-1, rpy-1, sad-1, saeg-1, sbt-1, seb-3, sipa-1, slo-1, slo-2, srsy-2,
syd-1, syg-1, T12A7.2, T28D6.4, T28D6.5, tax-6, tom-1, tpa-1, trk-1, trp-2, tub-2, twk-17, tyra-3, unc-1, unc-10, unc-103, unc-104, unc-11, unc-13, unc-14, unc-16, unc-18, unc-2, unc-25, unc-36,
unc-41, unc-43, unc-51, unc-53, unc-58, unc-7, unc-73, unc-79, unc-80, unc-86, unc-9, vhp-1, W03G11.4, W05B5.1, xbx-5, Y43F8C.3, Y54G2A.26, Y73F8A.5, Y9C2UA.1, zag-1, ZC581.9, zfh-2, zfp-1, ZK265.7, zyx-1
